# positive regulation of odontogenesis

Organism: Canis lupus familiaris
Source: Gene Ontology annotations
Aspect: biological process
Evidence codes: IEA electronic annotation; ISS sequence or structural similarity

Any process that activates or increases the frequency, rate or extent of the formation and development of a tooth or teeth.

Genes annotated directly (2):
- CD34 (CD34 molecule): involved in, IEA; ISS
- MSX1 (msh homeobox 1): involved in, IEA

Identifier: GO:0042482
Synonyms: positive regulation of tooth development; up regulation of odontogenesis; up-regulation of odontogenesis; upregulation of odontogenesis
Parent terms: is a regulation of odontogenesis; is a positive regulation of animal organ morphogenesis
Regulates: positively regulates odontogenesis
